# orchitis

Organism: Rattus norvegicus
Source: Alliance of Genome Resources disease annotations
Evidence codes: IDA direct assay; IEP expression pattern

Inflammation of a TESTIS. It has many features of EPIDIDYMITIS, such as swollen SCROTUM; PAIN; PYURIA; and FEVER. It is usually related to infections in the URINARY TRACT, which likely spread to the EPIDIDYMIS and then the TESTIS through either the VAS DEFERENS or the lymphatics of the SPERMATIC CORD.

Associated genes (11):
- Hspd1 (heat shock protein family D (Hsp60) member 1): implicated, IDA PMID:16092147
- Serpina1 (serpin family A member 1): marker, IEP PMID:16092147
- Ccr5 (C-C motif chemokine receptor 5): marker, IEP PMID:22351899
- Cd86 (CD86 molecule): marker, IEP PMID:18381617
- Ccl5 (C-C motif chemokine ligand 5): implicated, IDA PMID:11897701
- Il6r (interleukin 6 receptor): marker, IEP PMID:16458979
- Inha (inhibin subunit alpha): marker, IEP PMID:11431143
- Pecam1 (platelet and endothelial cell adhesion molecule 1): marker, IEP PMID:22351899
- Hnrnph1 (heterogeneous nuclear ribonucleoprotein H1): implicated, IDA PMID:16092147
- Ccl2 (C-C motif chemokine ligand 2): marker, IEP PMID:14638441
- Tbx21 (T-box transcription factor 21): marker, IEP PMID:21109610

Identifier: DOID:2518
Synonyms: inflammation of testis; Orchitides; orchititis
Parent terms: is a testicular disease
